Organism: Homo sapiens
Source: Harmonizome dataset GeneRIF Biological Term Annotations
Set type: biological term
Association: gene-biological term associations from literature-supported statements describing functions of genes
Measurement: association by literature curation

Genes (23):
- ACE (angiotensin I converting enzyme)
- AGTR1 (angiotensin II receptor type 1)
- ANXA5 (annexin A5)
- APOC3 (apolipoprotein C3)
- CD14 (CD14 molecule)
- CYP11B2 (cytochrome P450 family 11 subfamily B member 2)
- F13A1 (coagulation factor XIII A chain)
- F2 (coagulation factor II, thrombin)
- F5 (coagulation factor V)
- HLA-DRB1 (major histocompatibility complex, class II, DR beta 1)
- HTR2C (5-hydroxytryptamine receptor 2C)
- IL1RN (interleukin 1 receptor antagonist)
- IL7R (interleukin 7 receptor)
- KIF1B (kinesin family member 1B)
- MICA (MHC class I polypeptide-related sequence A)
- MMP9 (matrix metallopeptidase 9)
- MTHFR (methylenetetrahydrofolate reductase)
- MTRR (5-methyltetrahydrofolate-homocysteine methyltransferase reductase)
- PPARG (peroxisome proliferator activated receptor gamma)
- REN (renin)
- SERPINE1 (serpin family E member 1)
- SHBG (sex hormone binding globulin)
- TLR9 (toll like receptor 9)

Gene set: carriership
